# glutamate decarboxylase activity

Organism: Candida albicans SC5314
Source: Gene Ontology annotations
Aspect: molecular function
Evidence codes: IBA biological aspect of ancestor

Catalysis of the reaction: L-glutamate = 4-aminobutanoate + CO2.

Genes annotated directly (1):
- GAD1 (glutamate decarboxylase): enables, IBA

Identifier: GO:0004351
Parent terms: is a carboxy-lyase activity
